GO term: maturation of 5.8S rRNA
Species: Drosophila melanogaster
Database: Gene Ontology annotations
Description: Any process involved in the maturation of a precursor 5.8S ribosomal RNA (rRNA) molecule into a mature 5.8S rRNA molecule.
Identifier: GO:0000460
Parent terms: is a rRNA processing
Child terms with annotated genes: maturation of 5.8S rRNA from tricistronic rRNA transcript (SSU-rRNA, 5.8S rRNA, LSU-rRNA) (32)
Aspect: biological process
Evidence codes: IBA biological aspect of ancestor

Genes annotated directly: involved in, IBA (6):
- CG32075 (uncharacterized protein)
- eIF6 (eukaryotic translation initiation factor 6)
- Mpp6 (M-phase phosphoprotein 6)
- Mtr4 (Mtr4 helicase)
- Rbm13 (RNA-binding motif protein 13)
- Rrp47 (Ribosomal RNA processing 47)

Further genes annotated to more specific terms (32):
- RpL37-2 (Ribosomal protein L37-2)
- RpL37-1 (Ribosomal protein L37-1)
- U3-55K (U3 small nuclear riboprotein factor 55K)
- CG12499 (uncharacterized protein)
- CG8414 (uncharacterized protein)
- CG5645 (uncharacterized protein)
- CG6724 (uncharacterized protein)
- Snp (Snipper)
- CG41562 (uncharacterized protein)
- CG8939 (uncharacterized protein)
- Rrp40 (Ribosomal RNA processing 40)
- Rrp45 (Rrp45)
- Bka (Bekka)
- Rrp4 (Rrp4)
- Pop1 (POP1 ribonuclease P/MRP subunit)
- CG5033 (uncharacterized protein)
- CG32708 (uncharacterized protein)
- CG3817 (uncharacterized protein)
- CG40813 (uncharacterized protein)
- Rtc1 (Rtc1)
- RpS21 (Ribosomal protein S21)
- CG32706 (uncharacterized protein)
- CG11123 (uncharacterized protein)
- CG6999 (uncharacterized protein)
- Csl4 (Csl4)
- CG10993 (uncharacterized protein)
- Ip259 (Intronic Protein 259)
- CG6712 (uncharacterized protein)
- CG4364 (uncharacterized protein)
- Rrp6 (Rrp6)
- Rrp42 (Rrp42)
- CG32409 (uncharacterized protein)
